# Exc L3-5 Rorb Rprm (id:208)

Organism: Homo sapiens
Source: Enrichr library HuBMAP ASCT plus B augmented w RNAseq Coexpression
Set type: marker genes of a cell type
Resource: https://hubmapconsortium.github.io/ccf-asct-reporter/

Genes (100):
ADAMTS19 B4GALNT4 BMP7 BRSK2 C2CD4C CACNA1B CACNG4 CAMKV CASKIN1 CCDC177 CCDC92B CCKBR CELSR2 CERS1 CHST8 CKB CNIH2 CNTFR COL26A1 CRABP1 CSPG5 CTNND2 CTXN1 CXXC4 DISP3
DPYSL5 ECEL1 EFNB3 ELAVL2 EMILIN3 EPHA7 EPHA8 ERC2 FAXC FBLL1 FBN3 GABRQ GALNT13 GAP43 HCN4 HRH3 HS6ST2 HS6ST3 IGDCC3 IGFBPL1 INA IRS4 JPH3 KCNB2 KCNQ2
KIF1A KIF26A LINGO1 LOC105374971 LOC105374973 LRRC10B MAPK4 MAPK8IP1 MARK1 MPP2 MSI1 NCAN NHLH2 NKAIN1 NUS1P2 OTX2 PCDH19 PCDH8 PCDHA11 PHF21B PLPPR5 PPM1E PRR36 RCOR2 RHBDL3
RIMS4 RND2 RPRM SALL3 SEMA5B SH3GL2 SH3GL3 SLC35F1 SNAP91 SOX2 SOX21 SOX3 SPSB4 STOX2 SULT4A1 SYT6 TMEM178B TMEM179 TMEM200C TMEM59L TUBB2B ZCCHC12 ZDHHC22 ZIC2 ZIC3
